Organism: Homo sapiens
Source: Enrichr library DSigDB
Set type: genes related to a drug: targets, kinase assay hits, perturbation signatures and literature links
Resource: http://tanlab.ucdenver.edu/DSigDB/DSigDBv1.0/

Genes (43):
- ABCB1 (ATP binding cassette subfamily B member 1)
- ADRB2 (adrenoceptor beta 2)
- APAF1 (apoptotic peptidase activating factor 1)
- AR (androgen receptor)
- ATAD5 (ATPase family AAA domain containing 5)
- ATXN2 (ataxin 2)
- BCL2 (BCL2 apoptosis regulator)
- CACNA1H (calcium voltage-gated channel subunit alpha1 H)
- CBX1 (chromobox 1)
- CHRM1 (cholinergic receptor muscarinic 1)
- CYP19A1 (cytochrome P450 family 19 subfamily A member 1)
- CYP1A2 (cytochrome P450 family 1 subfamily A member 2)
- CYP2C19 (cytochrome P450 family 2 subfamily C member 19)
- CYP2D6 (cytochrome P450 family 2 subfamily D member 6 (gene/pseudogene))
- CYP3A4 (cytochrome P450 family 3 subfamily A member 4)
- DRD2 (dopamine receptor D2)
- DRD3 (dopamine receptor D3)
- HIF1A (hypoxia inducible factor 1 subunit alpha)
- HTR1A (5-hydroxytryptamine receptor 1A)
- HTR2A (5-hydroxytryptamine receptor 2A)
- IDH1 (isocitrate dehydrogenase (NADP(+)) 1)
- IL1B (interleukin 1 beta)
- KCNA10 (potassium voltage-gated channel subfamily A member 10)
- KCNH2 (potassium voltage-gated channel subfamily H member 2)
- KDM4A (lysine demethylase 4A)
- MAP4K2 (mitogen-activated protein kinase kinase kinase kinase 2)
- MAPK1 (mitogen-activated protein kinase 1)
- MDM2 (MDM2 proto-oncogene)
- MDM4 (MDM4 regulator of p53)
- MMP14 (matrix metallopeptidase 14)
- MPHOSPH8 (M-phase phosphoprotein 8)
- MTOR (mechanistic target of rapamycin kinase)
- NPSR1 (neuropeptide S receptor 1)
- NTSR1 (neurotensin receptor 1)
- PPARD (peroxisome proliferator activated receptor delta)
- PPARG (peroxisome proliferator activated receptor gamma)
- PRL (prolactin)
- RXRA (retinoid X receptor alpha)
- STK33 (serine/threonine kinase 33)
- TDP1 (tyrosyl-DNA phosphodiesterase 1)
- THPO (thrombopoietin)
- TP53 (tumor protein p53)
- XBP1 (X-box binding protein 1)

Gene set: pimozide CTD 00006561
